GO term: purine nucleotide binding
Species: Candida dubliniensis CD36
Database: Gene Ontology annotations
Description: Binding to a purine nucleotide, a compound consisting of a purine nucleoside esterified with (ortho)phosphate.
Identifier: GO:0017076
Parent terms: is a nucleotide binding
Child terms with annotated genes: guanyl nucleotide binding (68); adenyl nucleotide binding (434); purine ribonucleotide binding (454)
Aspect: molecular function
Further genes annotated only to more specific terms: 498
Evidence codes: IEA electronic annotation

Genes annotated directly (1):
- PCK1 (phosphoenolpyruvate carboxykinase): enables, IEA
